Transcription factor: ZBTB47 (zinc finger and BTB domain containing 47)
Species: Homo sapiens
Database: ChEA3 tissue library, skin
Content: genes co-expressed with the factor in samples of this tissue

Co-expressed genes (300):
LAMB2 ATP8B2 ADGRA2 KANK2 FBLN2 MTSS2 NFATC4 MRC2 SCARF2 CYB5R3 MXRA8 NUCB1 LRP1 IGFBP4 ANXA6 TSPAN4 DMPK PIP5K1C RAB3IL1 EVA1B SLC39A13 ARHGEF25 CD248 CERCAM CLIP2
PPP1R9B GJD3 VASN LOXL1 ZCCHC24 COL6A2 AEBP1 CNTNAP1 EVC EMILIN1 MXD4 COL6A1 COL16A1 RAB11FIP3 THRA LRP3 CLEC11A SOD3 PDGFRB MAN2B2 PODN DAAM2 GAS6 MGAT1 SYDE1
LZTS2 CSF1 TNFSF12 TMEM119 SDF4 NAGLU MRGPRF ADAM33 SLC38A10 RP11-958N24.1 CUEDC1 MLLT1 RPS6KA2 MMP2 OSBPL5 EFEMP2 PKN1 TWIST2 ISLR RCN3 SORBS3 FKBP10 ZNF358 RASA3 AP2A1
ABL1 TRIOBP TNS2 ADAMTS2 CHPF2 THY1 PLXND1 CEMIP ST6GALNAC6 MVP CD151 PEA15 MYO1C TMEM240 CTIF C1R UBXN6 ABCA2 CDIPT PCOLCE PLEKHO2 SRPX SVEP1 CENPB PLPPR2
TLN1 ENG PCDHGC3 JDP2 A4GALT IDUA GRINA PCDHGA12 PPP1R12C PNMA8B NFIX GNA11 ERGIC1 HSPG2 GNAI2 MYL9 HSPB7 NUMBL APBB1 RIN3 LRP10 NDST1 ZC3H7B DAPK3 PAM
DPP7 ADD1 GRK5 MEGF8 ZDHHC1 SLIT3 CRTAP EPHX1 FBLN5 MXRA7 GLIS2 RAB11FIP5 CTDSP1 HSPB6 PLOD3 RNH1 ARSA CD99L2 MEGF6 MMP14 CLIP3 DIRAS1 PTGIS FAM20C LMNA
RRBP1 SHISA4 ADGRD1 SIX5 SSC5D SNX9 FLOT1 LAMA4 GPSM1 PLBD2 MGRN1 PLPP3 TFE3 SLC4A2 NHERF2 LMOD1 CD81 EHD2 ZYX STC2 OS9 COL12A1 INF2 MGAT4B COL8A2
TBC1D9B HDAC5 CAVIN1 FMOD NBL1 PTK7 NFASC LMF2 ADRA2A MEIS3 SLC1A7 MED16 CHPF PLEKHM2 SMPD1 C1QTNF5 ZNF865 BAHCC1 SGSH SNPH CRLF1 POFUT2 NIBAN2 SCYL1 FKBP8
EVI5L AC234582.2 PCDHGB7 BIN1 NR1H2 CAVIN3 OAF PKD1 CCDC106 SELENON RTL8C TP53I11 CORO1B HIC1 PBXIP1 B3GNT9 TRIM8 TAOK2 FBLN1 ELN KIRREL1 LTBP3 CPZ RP11-1212A22.1 PACS1
GYPC ATP10A COL1A2 TNRC18 PELI3 MYO9B AHRR CHD3 PNPLA6 MAP1LC3A PALM2AKAP2 LMCD1 SECTM1 PARVA ANPEP CTSA ATP6V0CP3 BRI3 CREB3L1 CRTC1 PINK1 PLD3 SCAMP4 VAT1 CD99
PGAP6 CIC EMILIN2 PDZRN3 CTSZ PLXNB2 PLOD1 AKT1 LTBP2 SEPTIN9 BTBD2 COL1A1 PRRX2 TMEM184B C6orf89 PNPLA2 GGTLC4P TNFRSF1A GAA ADCY6 MARVELD1 FBXW5 MAP3K3 CCDC102A EXOC7
RECK DKK3 IL1R1 TBKBP1 USP35 HDLBP TGFB1I1 PALM SERPINH1 PKD1P1 MICAL1 CD276 RIPOR1 MEIS3P2 PDLIM7 TCIRG1 TMEM47 TLE5 CCDC80 LAMP1 ECE1 ACVRL1 TP53I13 RAB5C BMP1
